Organism: Homo sapiens
Source: ChEA3 tissue library, other lower GI
Content: genes co-expressed with the factor in samples of this tissue

Co-expressed genes (300):
WDR13, CORO1B, FASTK, LYPLA2, FAM50A, ASPSCR1, EDF1, AUP1, CDK2AP2, RASSF7, SCAMP4, GUK1, SHARPIN, SH3GLB2, IRF7, ATG4B, TUBB4B, SPPL2B, IRF3, GPR108, TAFAZZIN, DYNC2I2, MPST, MCRS1, CPTP,
FAM234A, DBNL, DUS1L, HDHD3, E4F1, TMEM134, PTPN18, COPE, GNB2, CDC37, NEIL1, SDF2L1, NAPRT, TELO2, HSF1, HMG20B, NR1H2, WDR83, SERINC2, NHERF2, SART1, INTS11, NAPA, CRIP2, GOLGA2,
PPP2R1A, KRT19, ARFGAP1, STXBP2, DPP9, ECHS1, YIPF2, EIF3C, NMT1, ARFGAP2, TMC4, SIGIRR, NAGK, DECR2, RBCK1, RALY, MED25, MRPS26, SLC25A39, PSMC5, MRPL41, PMPCA, CSNK1D, CHMP2A, MTG2,
GIPC1, AP2A2, SMARCA4, SELENOO, PHYHD1, EBP, EMC10, PTOV1, ARHGDIA, BCAP31, ZNF787, CIB1, GMPPA, ECI1, HM13, COQ4, SLC75A1, BSG, FKBP8, ABCA7, UBE2J2, PITPNM1, ATP6V0B, FLAD1, ZNF672,
OXLD1, AURKAIP1, CENPB, MFSD12, MAF1, TALDO1, HSPBP1, THOP1, TECR, TMEM129, RAD9A, ADCK5, KIF22, GGA1, GCAT, DYNLRB1, CYTH2, CDK11B, TST, YJU2B, TOM1, AP3D1, COX6A1, MKNK2, HID1,
PLA2G4B, CISD3, SPOUT1, MIF, EIF1, GNPTG, DCAF15, TBC1D10B, LTBR, COASY, PLPP2, CLPTM1L, COX5B, RAB40C, CLTB, ARF5, ARPC1B, PABPN1, PFDN6, MOB2, MRPS15, ID1, ACTMAP, VPS28, SSU72,
ATP5ME, DDX56, TNIP2, NDUFB10, TLE5, CNKSR1, RIPK3, UCP2, SIRT7, PSENEN, ANKRD13D, FKBP2, RNF10, LSM4, SELENOS, R3HDM4, USF2, S100A11, PPP6R2, UQCR10, PTGES2, GATD1, IDH2, XAB2, ATP5IF1,
POLR2J, TPI1, PET100, CRIP1, UCKL1, CIAO3, SMIM22, COX4I1, MIEN1, ABCF1, DENND6B, COX17, SURF6, GADD45GIP1, RAB25, TMCO4, ELAC2, CYC1, FAM174C, TCF25, NPDC1, GPX1, CFL1, CXXC1, COMMD4,
MYDGF, NOXA1, DDX27, UBXN11, EPS8L1, GFUS, SYTL1, PILRB, EIF5A, PRDX5, CAPN10, TRAPPC5, AP5Z1, PRKD2, CLDN3, PSMD4, RHBDD2, COX6B1, COX7C, ZACN, ZNHIT1, SSH3, RER1, MZF1, UQCRQ,
MTG1, CHMP1A, TUSC2, P2RY11, PHKG1, ASB6, GMPPB, PRR14, UCK1, ATP5F1D, KRTCAP3, ARRDC1, CAPN1, KDM4B, DNAJB2, CAPS, ANKRD11, ARSA, HAGH, JTB, MAN1B1, PI4KB, ZNF524, CLASRP, LSR,
NUDC, MT2A, OST4, RHOT2, BUD23, ANXA11, LLGL2, GALE, BORCS8, CNPY3, PDAP1, PGLS, RUVBL2, H2AJ, RHBDD3, POLRMT, PSMG3, VAMP8, PACS2, OCEL1, PPP1R14B, PCBD1, MTATP6P1, EFNA4, ASCC2,
DBNDD1, SERF2, LRSAM1, MAP2K7, FAAP20, TMEM219, NDUFA3, SYNGR2, NANS, SSR4, TMA7, NMRAL1, PTPA, DDRGK1, HINT1, SELENOW, ZDHHC12, CIRBP, MARCHF9, SH3BGRL3, RPL36AL, HMOX2, STAP2, VPS4A, CSTB

Transcription factor: ZNF513 (zinc finger protein 513)
